# Retinitis Pigmentosa

Organism: Homo sapiens
Source: Harmonizome dataset CTD Gene-Disease Associations
Set type: disease
Association: gene-disease associations by manual literature curation
Measurement: association by literature curation

A retinal degeneration characterized by the gradual deterioration of the photoreceptors or the retinal pigment epithelium of the retina leading to progressive sight loss. (Human Disease Ontology, DOID_10584)

Genes (32):
- CNGB1 (cyclic nucleotide gated channel subunit beta 1)
- TTPA (alpha tocopherol transfer protein)
- CRX (cone-rod homeobox)
- RDH12 (retinol dehydrogenase 12)
- GUCY2D (guanylate cyclase 2D, retinal)
- RPE65 (retinoid isomerohydrolase RPE65)
- EYS (EGF-like photoreceptor maintenance factor)
- CRB1 (crumbs cell polarity complex component 1)
- MERTK (MER proto-oncogene, tyrosine kinase)
- PDE6B (phosphodiesterase 6B)
- PDE6A (phosphodiesterase 6A)
- GUCA1B (guanylate cyclase activator 1B)
- RLBP1 (retinaldehyde binding protein 1)
- CNGA1 (cyclic nucleotide gated channel subunit alpha 1)
- UNC119 (unc-119 lipid binding chaperone)
- RPGR (retinitis pigmentosa GTPase regulator)
- RHO (rhodopsin)
- RPGRIP1 (RPGR interacting protein 1)
- SPATA7 (spermatogenesis associated 7)
- NRL (neural retina leucine zipper)
- IMPDH1 (inosine monophosphate dehydrogenase 1)
- RGR (retinal G protein coupled receptor)
- USH2A (usherin)
- RBP3 (retinol binding protein 3)
- RP24 (retinitis pigmentosa 24 (X-linked recessive))
- RP22 (retinitis pigmentosa 22 (autosomal recessive))
- FAM161A (FAM161 centrosomal protein A)
- IDH3B (isocitrate dehydrogenase (NAD(+)) 3 non-catalytic subunit beta)
- ABCA4 (ATP binding cassette subfamily A member 4)
- AIPL1 (AIP like 1 HSP90 co-chaperone)
- PCARE (photoreceptor cilium actin regulator)
- SAG (S-antigen visual arrestin)

Link: http://ctdbase.org/detail.go?type=disease&acc=MESH:D012174
